# MRPL49

Organism: Homo sapiens
Source: Enrichr library huMAP
Set type: proteins that physically interact with the named protein or belong to its complex
Resource: http://proteincomplexes.org/

Genes (52):
- GADD45GIP1 (GADD45G interacting protein 1)
- MRPL1 (mitochondrial ribosomal protein L1)
- MRPL10 (mitochondrial ribosomal protein L10)
- MRPL11 (mitochondrial ribosomal protein L11)
- MRPL12 (mitochondrial ribosomal protein L12)
- MRPL13 (mitochondrial ribosomal protein L13)
- MRPL14 (mitochondrial ribosomal protein L14)
- MRPL15 (mitochondrial ribosomal protein L15)
- MRPL16 (mitochondrial ribosomal protein L16)
- MRPL17 (mitochondrial ribosomal protein L17)
- MRPL18 (mitochondrial ribosomal protein L18)
- MRPL19 (mitochondrial ribosomal protein L19)
- MRPL2 (mitochondrial ribosomal protein L2)
- MRPL20 (mitochondrial ribosomal protein L20)
- MRPL21 (mitochondrial ribosomal protein L21)
- MRPL22 (mitochondrial ribosomal protein L22)
- MRPL23 (mitochondrial ribosomal protein L23)
- MRPL24 (mitochondrial ribosomal protein L24)
- MRPL27 (mitochondrial ribosomal protein L27)
- MRPL28 (mitochondrial ribosomal protein L28)
- MRPL3 (mitochondrial ribosomal protein L3)
- MRPL30 (mitochondrial ribosomal protein L30)
- MRPL32 (mitochondrial ribosomal protein L32)
- MRPL33 (mitochondrial ribosomal protein L33)
- MRPL34 (mitochondrial ribosomal protein L34)
- MRPL35 (mitochondrial ribosomal protein L35)
- MRPL37 (mitochondrial ribosomal protein L37)
- MRPL38 (mitochondrial ribosomal protein L38)
- MRPL39 (mitochondrial ribosomal protein L39)
- MRPL4 (mitochondrial ribosomal protein L4)
- MRPL40 (mitochondrial ribosomal protein L40)
- MRPL41 (mitochondrial ribosomal protein L41)
- MRPL42 (mitochondrial ribosomal protein L42)
- MRPL43 (mitochondrial ribosomal protein L43)
- MRPL44 (mitochondrial ribosomal protein L44)
- MRPL46 (mitochondrial ribosomal protein L46)
- MRPL47 (mitochondrial ribosomal protein L47)
- MRPL48 (mitochondrial ribosomal protein L48)
- MRPL50 (mitochondrial ribosomal protein L50)
- MRPL51 (mitochondrial ribosomal protein L51)
- MRPL53 (mitochondrial ribosomal protein L53)
- MRPL54 (mitochondrial ribosomal protein L54)
- MRPL55 (mitochondrial ribosomal protein L55)
- MRPL57 (mitochondrial ribosomal protein L57)
- MRPL58 (mitochondrial ribosomal protein L58)
- MRPL9 (mitochondrial ribosomal protein L9)
- MRPS18A (mitochondrial ribosomal protein S18A)
- MRPS30 (mitochondrial ribosomal protein S30)
- MTERF3 (mitochondrial transcription termination factor 3)
- NGRN (neugrin, neurite outgrowth associated)
- RCC1L (RCC1 like)
- TRUB2 (TruB pseudouridine synthase family member 2)
